Organism: Macaca mulatta
Source: Gene Ontology annotations
Aspect: molecular function
Evidence codes: IEA electronic annotation

Genes annotated directly (2):
- PPP3CA (protein phosphatase 3 catalytic subunit alpha): enables, IEA
- PPP3CC (protein phosphatase 3 catalytic subunit gamma): enables, IEA

Further genes annotated to more specific terms (3):
- PPM1A (protein phosphatase, Mg2+/Mn2+ dependent 1A)
- PPM1F (protein phosphatase, Mg2+/Mn2+ dependent 1F)
- PPP3CB (protein phosphatase 3 catalytic subunit beta)

GO term: calcium-dependent protein serine/threonine phosphatase activity
Catalysis of the reactions: protein serine phosphate + H2O = protein serine + phosphate; and protein threonine phosphate + H2O = protein threonine + phosphate. These reactions require the presence of calcium ions.
Identifier: GO:0004723
Synonyms: calcium-dependent protein serine/threonine phosphatase, intrinsic catalyst activity
Parent terms: is a protein serine/threonine phosphatase activity
Child terms with annotated genes: calmodulin-dependent protein phosphatase activity (5)
